bile acid:sodium symporter activity
Danio rerio, Gene Ontology annotations

Enables the transfer of a solute or solutes from one side of a membrane to the other according to the reaction: bile acid(out) + Na+(out) = bile acid(in) + Na+(in).

Identifier: GO:0008508
Synonyms: sodium/bile acid symporter activity
Parent terms: is a organic acid:sodium symporter activity; is a bile acid transmembrane transporter activity; is a secondary active monocarboxylate transmembrane transporter activity
Aspect: molecular function
Evidence codes: IBA biological aspect of ancestor

Genes annotated directly (2):
- slc10a1 (solute carrier family 10 member 1): enables, IBA
- slc10a4 (solute carrier family 10 member 4): enables, IBA
